Organism: Homo sapiens
Source: Enrichr library DepMap WG CRISPR Screens Sanger CellLines 2019
Set type: genes whose CRISPR knockout reduces the fitness of a cancer cell line
Resource: https://depmap.org/

Genes (595):
AARS2, ACIN1, ACO2, ACSL3, ACSL4, ACTB, ACTR1A, ACTR3, ACTR8, ADAR, ADAT3, AIFM1, AIRIM, AK4, ALG10B, ALG13, APEX2, AQP7, ARHGEF7, ARID2, ARMC5, ARPC2, ARPC3, ASCC3, ASH2L,
ATL2, ATP5F1B, ATP5PB, ATP5PD, ATP5PO, ATXN7L3, AURKAIP1, BAP1, BLM, BOLA3, BRD2, BRI3, C19orf53, C3orf38, CABIN1, CAMLG, CAPRIN1, CCAR1, CCDC174, CCDC86, CCNB1, CD3D, CD8B, CDC50A, CDK12,
CDK2, CDK5RAP3, CDS2, CENATAC, CERS2, CFLAR, CHCHD1, CHCHD2, CHD1, CHD2, CHMP5, CLASRP, CMTR1, CNOT1, CNOT2, CNOT6L, CNOT9, COG1, COG3, COG4, COG6, COG8, COMMD3, COPS3, COQ4,
COX15, COX4I1, COX5A, COX5B, COX6A1, COX6B1, CPSF4, CREBBP, CRIPTO, CRK, CROCC, CSTF1, CTAGE9, CTC1, CTU1, CTU2, CXXC1, CYB5R4, CYCS, DCP2, DCTN1, DDX1, DDX28, DDX3X, DDX51,
DDX55, DEFB103B, DHRSX, DHX30, DICER1, DIDO1, DNAAF10, DNAJB6, DNAJC19, DNM1L, DNMT1, DOHH, DPAGT1, DPM2, DPY30, DRD5, DROSHA, DUSP1, E2F1, EAPP, EARS2, EDC4, EDF1, EEF1G, EEF2KMT,
EHMT2, EIF4E2, EIF4G2, ELP2, ELP5, EMC2, EMC3, EMC4, EMC7, ENO1, EP300, EPCAM, ERCC1, ETFRF1, FAAP24, FAF2, FAM204A, FAM91A1, FANCI, FANCM, FAR2, FARS2, FBXO11, FDXR, FECH,
FERMT2, FLI1, FNTB, FOSL1, FOXK1, FOXM1, FUBP1, GABPB1, GAPDH, GATA2, GATB, GEMIN2, GEN1, GET3, GFM1, GLE1, GLRX5, GMNN, GNB1L, GOLT1B, GPATCH1, GPX4, GTF2H2, GTF2IRD2B, GTF3C3,
GTF3C4, GTF3C5, H2AB1, H2AC12, H2AZ1, H2BC5, H3C11, H3C15, H4C11, HDAC1, HEATR3, HEMK2, HEPN1, HGS, HIGD2A, HIRA, HMGB3, HMGCLL1, HNRNPM, HSCB, HUS1, IDH3A, IER3IP1, IFNA21, ILK,
INTS5, IPO5, IRF2, ISCA1, ISCA2, ISG15, IST1, ISY1-RAB43, ITGAV, ITGB1, KANSL1, KCTD10, KDM8, KDSR, KIF20A, KLHL11, KMT2D, KPNA4, KRABD4, KRT86, KRTAP12-4, KRTAP19-6, KRTAP4-4, KRTAP4-8, KRTAP5-5,
KRTAP5-8, KRTAP9-6, KTI12, LAGE3, LAMTOR1, LAMTOR2, LAMTOR4, LCE2B, LCMT1, LDB1, LEMD2, LENG8, LIMS1, LOC729020, LRPPRC, LSM10, LY75-CD302, LYL1, MAGED4, MAP1LC3B, MAP3K7, MAPK1, MARS2, MBTD1, MBTPS1,
MBTPS2, MCMBP, MED12, MED19, MED26, MED29, MED8, METTL17, METTL3, METTL5, MFN1, MIMS1, MIOS, MIS18BP1, MLST8, MMGT1, MMS19, MNAT1, MOB4, MOCS3, MPDU1, MPHOSPH8, MPV17L2, MRE11, MRPL10,
MRPL11, MRPL14, MRPL16, MRPL17, MRPL18, MRPL19, MRPL20, MRPL21, MRPL22, MRPL23, MRPL27, MRPL28, MRPL3, MRPL37, MRPL38, MRPL4, MRPL40, MRPL41, MRPL44, MRPL45, MRPL48, MRPL50, MRPL51, MRPL54, MRPL55,
MRPL57, MRPL9, MRPS12, MRPS16, MRPS17, MRPS18A, MRPS2, MRPS22, MRPS24, MRPS25, MRPS27, MRPS28, MRPS33, MRPS34, MRPS35, MRPS5, MRPS9, MSL2, MSTO1, MTF1, MTFMT, MTG1, MTG2, MTIF2, MTPAP,
MTRF1L, MYH9, NAA25, NAA30, NAA35, NAA38, NACA, NAE1, NARS2, NASP, NBAS, NBPF4, NDC1, NDOR1, NDUFA10, NDUFA11, NDUFA3, NDUFA8, NDUFA9, NDUFB1, NDUFB4, NDUFB6, NDUFB7, NDUFB8, NDUFC2,
NDUFS1, NDUFS5, NDUFS7, NDUFS8, NDUFV1, NELFA, NELFE, NFRKB, NFYA, NFYB, NGRN, NKAPD1, NMT1, NOC3L, NOC4L, NOP2, NOP53, NRAS, NRBF2, NRDC, NSMCE3, NSMCE4A, NSRP1, NUDCD3, NUMA1,
NUP35, NUP58, OIP5, OLA1, ORC5, OSBP, OXA1L, PAF1, PAK2, PARS2, PARVB, PCM1, PCYOX1L, PDCD5, PDCL, PDE12, PDSS1, PFDN1, PFDN5, PFN1, PGAM1, PGK1, PIK3C3, PIP5K1A, PLAGL2,
PNISR, PNKP, PNMA6A, POLR1D, POLR1E, POLR1G, POLR2M, POLRMT, POT1, POTEE, POTEG, PPIL1, PPP1CA, PPP1R15B, PPP2R2A, PPP5C, PPRC1, PRAC1, PRDM10, PRDX1, PRP4K, PRPF39, PSG2, PSMD8, PSTK,
PTBP1, PTK2, PTMS, PTP4A1, PTPA, PYURF, RAD9A, RANBP1, RANBP2, RBSN, REV3L, RGP1, RIC1, RIF1, RMI1, RNASEK, RNF103-CHMP3, RNF11, RNF25, RNF4, RNF40, RNF8, RPN1, RPN2, RPUSD4,
RRAGA, RRAGC, RRP36, RSU1, RTCB, RTEL1, SARNP, SARS2, SART1, SCYL1, SDHD, SEC63, SETD2, SFSWAP, SGF29, SHOC2, SKA3, SKP2, SLC25A5, SLIRP, SLMAP, SMAD4, SMARCA2, SMARCD1, SMS,
SNAPIN, SNRNP48, SNRPC, SOD2, SOX7, SP110, SPG21, SPRR1B, SRF, SRP14, SRP72, SRPRB, SSBP1, STAG2, STAMBP, STARD7, STN1, SUGT1, SUMO2, SUPT20H, SUPT4H1, SVBP, SYVN1, TADA1, TADA2B,
TADA3, TAF13, TAF1D, TAF2, TAF6L, TAF8, TARS2, TBC1D10B, TBCC, TBP, TELO2, TFAM, TFB2M, TFDP1, TFG, THG1L, THRAP3, TIMM22, TIMM29, TIPARP, TLK2, TLN1, TMEM242, TPI1, TPRKB,
TRA2B, TRAIP, TRAM1L1, TRAPPC13, TRIM33, TRIM37, TRPM7, TRUB2, TSEN2, TSEN34, TSR3, TUBG2, TUFM, TXNRD1, UBA3, UBA5, UBA6, UBE2G2, UCHL5, UFC1, UFL1, UFM1, UNC50, UQCR10, UQCRC2,
UQCRQ, URM1, UROD, USP18, USP36, USP7, USP8, UTP23, VARS2, VBP1, VCL, VMA12, VPS13D, VPS16, VPS29, VPS36, VPS37A, VPS45, VPS72, VRK1, VTI1B, WAC, WAPL, WDR24, WDR55,
WDR7, WDR74, WNK1, XAGE3, XCL1, XPOT, XRN1, YARS2, YEATS4, YES1, YIPF5, YTHDF2, YY1, ZC3H13, ZCRB1, ZNF217, ZNF281, ZNF593, ZNF705G, ZNFX1

Gene list: TYK-nu
